Bilophila wadsworthia 3_1_6: curated Gene Ontology annotations
Source: UniProt-GOA
Evidence codes: EXP inferred from experiment; ISS sequence or structural similarity

L-alanine dehydrogenase (NAD+) activity (molecular function, GO:0000286)
- ald (Alanine dehydrogenase): enables, ISS

acetaldehyde dehydrogenase (acetylating, NAD+) activity (molecular function, GO:0008774)
- adhE (Acetaldehyde dehydrogenase (acetylating)): enables, EXP PMID:30718429

taurine:pyruvate transaminase activity (molecular function, GO:0031299)
- tpa (Taurine--pyruvate aminotransferase): enables, EXP PMID:30718429
